Tumor‐associated macrophage (TAM), Kidney, Renal Clear Cell Carcinoma
Homo sapiens, CellMarker 2.0

Papers: Integration of intratumoral RASSF10 expression and tumor-associated macrophages into the established clinical indicators better predicts the prognosis of clear cell renal cell carcinoma patients. Oncoimmunology 2020 (PMID 32313718)
Tissue: Kidney
Condition: Renal Clear Cell Carcinoma

Marker genes (2):
- CD163 (CD163 molecule): experiment (PMID 32313718)
- CD68 (CD68 molecule): experiment (PMID 32313718)
